Gene set: TG(24:0/20:3n6/18:1(11Z))
Species: Homo sapiens
Database: Harmonizome dataset HMDB Metabolites of Enzymes
Link: http://www.hmdb.ca/metabolites/HMDB47440
Set type: metabolite
Association: protein-metabolite associations by manual literature curation
Measurement: association by literature curation

Genes (34):
CPT1A, CPT2, PNLIPRP1, CETP, LIPE, PNLIP, DGAT2, APOA4, PNPLA3, PLB1, CES1, LIPG, APOA1, MTTP, CD36, MGLL, APOB, PNPLA4, MOGAT3, LPL, APOE, LIPF, PNLIPRP2, CEL, SLC27A1,
DGAT1, MOGAT2, APOC3, P4HB, LIPC, APOA5, CPT1B, MOGAT1, LIPA
